microRNA set: GO0043531 adp binding
Species: Mus musculus
Database: miEAA, miRWalk GO mature

microRNAs (16):
mmu-miR-340-5p, mmu-miR-33-5p, mmu-miR-15a-5p, mmu-miR-758-3p, mmu-miR-34b-5p, mmu-miR-30e-5p, mmu-miR-9-5p, mmu-miR-24-3p, mmu-miR-425-5p, mmu-miR-205-5p, mmu-miR-19b-3p, mmu-let-7b-5p, mmu-miR-362-5p, mmu-miR-301b-3p, mmu-miR-124-3p, mmu-miR-223-3p
